# immunodeficiency with hyper IgM type 5

Organism: Xenopus laevis
Source: Alliance of Genome Resources disease annotations
Evidence codes: IEA electronic annotation

A hyper IgM syndrome that is characterized by normal or increased serum IgM concentrations associated with low or absent serum IgG, IgA, and IgE concentrations, indicating a defect in the class-switch recombination (CSR) process that has material basis in homozygous or compound heterozygous mutation in the UNG gene on chromosome 12q23-q24.1.

Associated genes (1):
- ung.L (uracil DNA glycosylase L homeolog): implicated via orthology, IEA based on UNG (Hsa)

Identifier: DOID:0060759
Synonyms: HIGM5; HIGM5 syndrome; hyper IgM immunodeficiency syndrome type 5; hyper-IgM syndrome 5; hyper-IgM syndrome due to UNG deficiency; hyper-IgM syndrome due to uracil N-glycosylase
Parent terms: is a autosomal recessive disease; is a hyper IgM syndrome; is a Hypergammaglobulinemia
